# retinal perforation

Organism: Homo sapiens
Source: Harmonizome dataset DISEASES Text-mining Gene-Disease Association Evidence Scores
Set type: disease
Association: gene-disease associations from automated text-mining of biomedical literature
Measurement: association by text-mining

Genes (42):
ESCO2, COL2A1, SCPEP1, ERH, JMJD6, WIPF2, IKBKG, SCG2, COL11A2, COL11A2P1, ERG, RLBP1, COL11A1, IFITM2, COL4A4, MATK, SRCIN1, TPT1, HAND1, GP1BA, PRSS3, CD82, TYR, CD81, LAD1,
GFAP, RPE65, CA4, CD9, FN1, PLAT, KRT18, CA9, NT5E, G6PC1, PCNA, TBX1, CBS, PTCH1, VWF, MMP2, LCK
